Transcription factor: CREB3L1 (cAMP responsive element binding protein 3 like 1) (part 1 of 3)
Species: Homo sapiens
Database: TFLink, small- and large-scale evidence

Targets (7306):
A1BG, AAAS, AAMDC, AAMP, AANAT, AAR2, AARS1, AARS2, AARSD1, AASDH, AATF, ABCA13, ABCA2, ABCA3, ABCA5, ABCB10, ABCB6, ABCB8, ABCC11, ABCC4, ABCC5, ABCD1, ABCD3, ABCD4, ABCE1,
ABCF1, ABCF2, ABCF3, ABHD10, ABHD11, ABHD13, ABHD14A-ACY1, ABHD14B, ABHD16A, ABHD17B, ABHD18, ABHD3, ABHD5, ABI1, ABI2, ABL1, ABLIM2, ABRAXAS2, ABT1, ACAA1, ACACA, ACAD10, ACAD8, ACAD9, ACADM,
ACADSB, ACADVL, ACAP2, ACAP3, ACAT1, ACAT2, ACBD3, ACBD5, ACBD6, ACCS, ACER3, ACIN1, ACKR2, ACLY, ACO2, ACOT13, ACOT7, ACOT8, ACOX1, ACP1, ACP2, ACP6, ACSF3, ACSL4, ACSS2,
ACTB, ACTL10, ACTL6A, ACTL6B, ACTMAP, ACTN2, ACTN3, ACTN4, ACTR1A, ACTR2, ACTR3C, ACTR5, ACTRT3, ACVR1, ACVR1B, ACVR2A, ACVR2B, ACY1, ACYP1, ADAM10, ADAM17, ADAM8, ADAM9, ADAMTS10, ADAMTS14,
ADAMTS3, ADAMTSL4, ADAP1, ADAP2, ADAR, ADAT1, ADAT2, ADAT3, ADCK1, ADCK2, ADCY3, ADCY7, ADD1, ADGRB3, ADGRF3, ADGRG3, ADGRV1, ADHFE1, ADI1, ADIRF, ADK, ADNP, ADNP2, ADO, ADORA2B,
ADPGK, ADPRM, ADPRS, ADRM1, ADSL, ADSS1, ADSS2, AEBP2, AEN, AFDN, AFF4, AFG1L, AFG2A, AFG2B, AFG3L2, AFMID, AFTPH, AGA, AGAP1, AGBL3, AGBL5, AGFG1, AGFG2, AGK, AGL,
AGO3, AGPAT1, AGPAT2, AGPAT3, AGPAT5, AGPS, AGRN, AGTRAP, AHCTF1, AHCY, AHCYL1, AHCYL2, AHDC1, AHI1, AHNAK, AHSA1, AHSA2P, AIDA, AIFM1, AIG1, AIM2, AIMP2, AIRIM, AJUBA, AK2,
AK4, AK6, AK9, AKAP1, AKAP10, AKAP11, AKAP17A, AKAP3, AKAP7, AKAP8, AKAP8L, AKAP9, AKIRIN2, AKNA, AKR1A1, AKR1D1, AKR7A2, AKT3, ALDH16A1, ALDH18A1, ALDH1A2, ALDH1B1, ALDH5A1, ALDH6A1, ALG10,
ALG11, ALG12, ALG13, ALG14, ALG2, ALG3, ALG5, ALG6, ALG8, ALG9, ALKAL2, ALKBH1, ALKBH2, ALKBH3, ALKBH4, ALKBH5, ALKBH7, ALKBH8, ALLC, ALOX12, ALOXE3, ALYREF, AMBRA1, AMER1, AMIGO1,
AMMECR1L, AMN1, AMOTL1, AMPD2, AMPD3, AMZ2, ANAPC10, ANAPC11, ANAPC15, ANAPC2, ANAPC5, ANAPC7, ANG, ANGPTL6, ANKEF1, ANKFY1, ANKHD1, ANKHD1-EIF4EBP3, ANKIB1, ANKRA2, ANKRD12, ANKRD13B, ANKRD13C, ANKRD13C-DT, ANKRD13D,
ANKRD16, ANKRD17, ANKRD23, ANKRD24, ANKRD26, ANKRD28, ANKRD31, ANKRD36B, ANKRD36C, ANKRD37, ANKRD39, ANKRD40, ANKRD42, ANKRD45, ANKRD46, ANKRD49, ANKRD50, ANKRD52, ANKRD6, ANKRD63, ANKS1A, ANKS3, ANKS6, ANKZF1, ANLN,
ANO10, ANO6, ANO8, ANP32A, ANP32B, ANP32E, ANPEP, ANTXRL, ANXA1, ANXA11, ANXA2R, ANXA4, ANXA5, ANXA6, AP1AR, AP1G1, AP1M1, AP1S2, AP2A1, AP2A2, AP2M1, AP2S1, AP3B1, AP3B2, AP3D1,
AP3M1, AP3M2, AP3S1, AP3S2, AP4B1, AP4E1, AP4M1, AP5B1, AP5M1, AP5S1, AP5Z1, APAF1, APBA3, APBB3, APC, APEX1, APEX2, APH1A, API5, APIP, APLF, APLP2, APMAP, APOC2, APOLD1,
APOO, APPBP2, APPL1, APPL2, APRT, AQP10, AQP11, AQP6, AQR, ARAP1, ARB2A, ARCN1, AREL1, ARF1, ARF3, ARF4, ARF6, ARFGAP1, ARFGAP2, ARFGAP3, ARFGEF1, ARFGEF2, ARFIP1, ARFIP2, ARFRP1,
ARHGAP1, ARHGAP11B, ARHGAP12, ARHGAP18, ARHGAP19, ARHGAP21, ARHGAP22, ARHGAP23, ARHGAP25, ARHGAP28, ARHGAP4, ARHGAP44, ARHGDIA, ARHGEF1, ARHGEF10, ARHGEF11, ARHGEF12, ARHGEF16, ARHGEF19, ARHGEF2, ARHGEF3, ARHGEF37, ARID1A, ARID1B, ARID2,
ARID3A, ARID3B, ARID4A, ARID4B, ARIH1, ARIH2, ARIH2OS, ARK2N, ARL1, ARL14EP, ARL16, ARL2, ARL2-SNX15, ARL2BP, ARL3, ARL4A, ARL5A, ARL5B, ARL6, ARL6IP1, ARL6IP4, ARL6IP5, ARL6IP6, ARL8B, ARMC1,
ARMC10, ARMC2, ARMC5, ARMC6, ARMCX1, ARMCX3, ARMCX5, ARMCX6, ARMH3, ARMH4, ARPC1A, ARPC1B, ARPC2, ARPC3, ARPC4, ARPC4-TTLL3, ARPC5L, ARRDC2, ARRDC3, ARRDC4, ARSK, ART5, ARV1, ASAH1, ASAP2,
ASAP3, ASB13, ASB3, ASB6, ASB7, ASCC2, ASCC3, ASDURF, ASF1A, ASF1B, ASH2L, ASIC1, ASIC4, ASNS, ASNSD1, ASPH, ASPM, ASPSCR1, ASS1, ASTN2, ASXL1, ASZ1, ATAD2, ATAD2B, ATAD3A,
ATAD5, ATE1, ATF1, ATF2, ATF4, ATF6, ATF6B, ATF7, ATF7-NPFF, ATF7IP, ATF7IP2, ATG10, ATG101, ATG12, ATG13, ATG16L2, ATG2A, ATG3, ATG4A, ATG4B, ATG4C, ATG4D, ATG5, ATG9A, ATL1,
ATL2, ATL3, ATM, ATMIN, ATN1, ATOSB, ATP10D, ATP11A, ATP13A1, ATP13A2, ATP13A3, ATP13A4, ATP1A3, ATP23, ATP2A2, ATP2B1, ATP2C1, ATP5F1A, ATP5F1B, ATP5F1C, ATP5F1D, ATP5F1E, ATP5IF1, ATP5MC1, ATP5MC2,
ATP5ME, ATP5MF-PTCD1, ATP5PB, ATP5PF, ATP5PO, ATP6AP1L, ATP6V0A2, ATP6V0B, ATP6V0D1, ATP6V0E2, ATP6V1A, ATP6V1B2, ATP6V1C1, ATP6V1D, ATP6V1E1, ATP6V1E2, ATP6V1F, ATP6V1G1, ATP6V1G2-DDX39B, ATP7B, ATP8B3, ATP9B, ATPAF2, ATPSCKMT, ATR,
ATRIP, ATRN, ATRX, ATXN10, ATXN1L, ATXN2, ATXN2L, AUH, AUNIP, AUP1, AURKA, AURKAIP1, AURKB, AURKC, AVL9, AVPI1, AZI2, AZIN1, B2M, B3GALNT2, B3GALT4, B3GALT6, B3GAT3, B4GALNT1, B4GALT1,
B4GALT3, B4GALT4, B4GALT7, B4GAT1, B9D1, BABAM1, BACE2, BAG3, BAG4, BAG5, BAG6, BAHCC1, BAHD1, BAIAP2L1, BAMBI, BANF1, BANP, BATF2, BAX, BAZ1B, BBIP1, BBLN, BBOF1, BBS10, BBS4,
BBS9, BCAP29, BCAP31, BCAR3, BCAS2, BCAS3, BCAT1, BCKDHA, BCKDHB, BCKDK, BCL10, BCL2L11, BCL2L12, BCL2L13, BCL6, BCL6B, BCL7B, BCL7C, BCL9L, BCLAF1, BCORL1, BCR, BCS1L, BDH2, BDP1,
BECN1, BEND3, BEND6, BET1, BET1L, BEX4, BFAR, BHLHE40, BICD1, BICD2, BICDL1, BICRA, BIN3, BIRC2, BIRC5, BIRC6, BIVM, BIVM-ERCC5, BKGD, BLM, BLMH, BLOC1S1, BLOC1S3, BLOC1S4, BLOC1S5,
BLOC1S5-TXNDC5, BLOC1S6, BLTP2, BLTP3B, BLVRA, BLZF1, BMF, BMP1, BMP2K, BMP6, BMP8A, BMP8B, BMPR1A, BMPR2, BMS1, BNIP1, BNIP2, BNIP3, BNIP3L, BOD1, BOD1L1, BOLA3, BOP1, BORA, BORCS5,
BORCS7, BORCS7-ASMT, BORCS8, BPGM, BPHL, BPNT2, BRAP, BRCA1, BRCA2, BRD2, BRD3, BRD8, BRD9, BRF2, BRI3, BRIX1, BRK1, BRME1, BRMS1L, BROX, BRPF1, BRPF3, BRSK1, BRWD1, BSDC1,
BSND, BST1, BTAF1, BTBD1, BTBD10, BTBD19, BTD, BTF3, BTF3L4, BTG1, BTK, BTN3A1, BTN3A2, BTN3A3, BTNL9, BTRC, BUB1, BUB1B, BUB3, BUD13, BUD23, BUD31, BYSL, BZW1, BZW2,
C10orf143, C11orf21, C11orf24, C11orf68, C11orf71, C11orf96, C12orf43, C12orf57, C12orf60, C14orf39, C14orf93, C15orf40, C15orf61, C16orf46, C16orf86, C16orf95, C17orf100, C17orf67, C17orf75, C19orf12, C19orf25, C19orf38, C19orf44, C19orf48P, C19orf53,
C19orf67, C19orf73, C19orf81, C19orf84, C1D, C1orf159, C1orf174, C1orf198, C1orf232, C1orf50, C1orf52, C1orf53, C1orf74, C1QTNF6, C2, C21orf58, C21orf91, C22orf39, C22orf46P, C2CD2, C2CD2L, C2CD3, C2CD4B, C2CD4C, C2CD5,
C2orf68, C2orf69, C2orf92, C3orf18, C3orf38, C3orf52, C3orf80, C3orf86P, C4orf33, C4orf46, C5orf15, C5orf22, C5orf24, C5orf34, C5orf63, C6orf120, C6orf47, C6orf52, C6orf62, C6orf89, C7orf25, C8G, C8orf33, C8orf44, C8orf76,
C8orf82, C8orf88, C9, C9orf40, C9orf72, C9orf78, C9orf85, CA13, CAAP1, CAB39, CAB39L, CABIN1, CABLES2, CACFD1, CACNA1F, CACNG7, CACTIN, CACYBP, CAD, CAGE1, CALCOCO1, CALCOCO2, CALM1, CALM2, CALM3,
CALR3, CALU, CAMK2B, CAMK2G, CAMKMT, CAMSAP1, CAMTA1, CAMTA2, CAND1, CANT1, CANX, CAP1, CAPG, CAPN10, CAPN15, CAPN5, CAPN7, CAPRIN2, CAPZA1, CAPZA2, CAPZB, CARD8, CARF, CARMIL1, CARNMT1,
CARS1, CARS2, CASC3, CASKIN2, CASP2, CASP9, CAST, CATSPER4, CATSPERD, CATSPERE, CATSPERQ, CBARP, CBFA2T3, CBFB, CBL, CBLL1, CBLN1, CBLN3, CBR1, CBR4, CBX1, CBX3, CBX4, CBX5, CBX6,
CBX8, CBY1, CC2D1A, CC2D1B, CC2D2B, CCAR1, CCAR2, CCDC102B, CCDC106, CCDC107, CCDC110, CCDC117, CCDC12, CCDC121, CCDC124, CCDC125, CCDC126, CCDC134, CCDC136, CCDC137, CCDC138, CCDC142, CCDC146, CCDC148, CCDC15,
CCDC150, CCDC157, CCDC163, CCDC169, CCDC171, CCDC174, CCDC18, CCDC186, CCDC191, CCDC194, CCDC22, CCDC25, CCDC28A, CCDC28A-AS1, CCDC43, CCDC47, CCDC51, CCDC57, CCDC59, CCDC6, CCDC66, CCDC7, CCDC71, CCDC71L, CCDC77,
CCDC8, CCDC82, CCDC83, CCDC85B, CCDC87, CCDC88A, CCDC88C, CCDC90B, CCDC92, CCDC93, CCDC97, CCDC9B, CCHCR1, CCKBR, CCN1, CCNA2, CCNC, CCND2, CCND3, CCNDBP1, CCNE1, CCNE2, CCNF, CCNG1, CCNG2,
CCNH, CCNI, CCNJ, CCNL1, CCNL2, CCNO, CCNT1, CCNT2, CCNYL1, CCP110, CCPG1, CCRL2, CCS, CCSAP, CCT3, CCT4, CCT5, CCT6A, CCT6B, CCT7, CCT8, CCZ1B, CD164, CD24, CD2AP,
CD2BP2, CD320, CD46, CD55, CD58, CD59, CD63, CD70, CD72, CD8A, CD99L2, CDADC1, CDC123, CDC16, CDC20, CDC20B, CDC25A, CDC26, CDC27, CDC34, CDC37, CDC37L1, CDC40, CDC42BPG, CDC42EP4,
CDC42SE1, CDC42SE2, CDC45, CDC50A, CDC5L, CDC6, CDC7, CDC73, CDCA2, CDCA3, CDCA4, CDCA5, CDCA7, CDCA7L, CDCA8, CDH24, CDIN1, CDIP1, CDIPT, CDK1, CDK11A, CDK12, CDK14, CDK19, CDK20,
CDK2AP2, CDK4, CDK5, CDK5R1, CDK5RAP1, CDK5RAP2, CDK5RAP3, CDK6, CDK7, CDK8, CDKAL1, CDKL1, CDKL3, CDKN2AIP, CDKN2C, CDKN2D, CDON, CDPF1, CDR2, CEACAM5, CEACAM7, CEBPA, CEBPG, CEBPZOS, CELF1,
CELF3, CELSR2, CELSR3, CENATAC, CENPA, CENPBD1P, CENPF, CENPH, CENPI, CENPL, CENPM, CENPN, CENPO, CENPP, CENPQ, CENPS, CENPS-CORT, CENPT, CENPU, CENPV, CENPW, CEP104, CEP120, CEP126, CEP135,
CEP152, CEP162, CEP164, CEP170, CEP19, CEP192, CEP290, CEP295, CEP350, CEP43, CEP44, CEP57, CEP57L1, CEP63, CEP68, CEP70, CEP76, CEP83, CEP85, CEP89, CEP95, CERS5, CERS6, CERT1, CETN1,
CETN3, CFAP184, CFAP20, CFAP210, CFAP298, CFAP298-TCP10L, CFAP410, CFAP418, CFAP43, CFAP57, CFAP61, CFAP68, CFAP69, CFAP73, CFAP95, CFAP96, CFAP99, CFDP1, CFL2, CGGBP1, CGRRF1, CHAC2, CHAF1A, CHAMP1, CHCHD1,
CHCHD10, CHCHD2, CHCHD3, CHCHD4, CHCHD5, CHCHD6, CHCHD7, CHCT1, CHD1, CHD1L, CHD7, CHD8, CHD9, CHEK2, CHERP, CHFR, CHGB, CHIC2, CHIT1, CHKA, CHLSN, CHM, CHML, CHMP1A, CHMP1B,
CHMP2A, CHMP2B, CHMP3, CHMP4A, CHMP4B, CHMP4C, CHMP6, CHMP7, CHP1, CHPF, CHPF2, CHPT1, CHRAC1, CHRM1, CHRNB1, CHST12, CHST2, CHSY1, CHTF18, CHTF8, CHTOP, CHUK, CHURC1, CHURC1-FNTB, CIAO1,
CIAO2A, CIAO3, CIAPIN1, CIB1, CIB2, CIC, CILK1, CIMIP6, CIP2A, CIPC, CIRSR, CISD1, CISD2, CISD3, CISH, CITED1, CITED2, CITED4, CIZ1, CKAP2, CKAP2L, CKAP5, CKLF, CKLF-CMTM1, CKS1B,
CKS2, CLASP1, CLASRP, CLCC1, CLCF1, CLCN2, CLCN3, CLCN6, CLCN7, CLDN23, CLDND1, CLDND2, CLEC16A, CLGN, CLHC1, CLIC1, CLIC2, CLINT1, CLIP2, CLK1, CLK4, CLN6, CLN8, CLNS1A, CLOCK,
CLPB, CLPP, CLPTM1, CLPTM1L, CLPX, CLSPN, CLTB, CLTC, CLTCL1, CLVS1, CMBL, CMC1, CMPK1, CMSS1, CMTM3, CNBD2, CNBP, CNDP2, CNEP1R1, CNGA4, CNIH1, CNIH4, CNKSR3, CNN2, CNNM2,
CNNM3, CNOT1, CNOT10, CNOT12, CNOT2, CNOT4, CNOT6, CNOT6L, CNOT7, CNOT8, CNOT9, CNP, CNPY2, CNPY3, CNPY4, CNST, CNTD1, CNTRL, CNTROB, COA1, COA3, COA4, COA5, COA6, COA7,
COA8, COASY, COCH, COG1, COG2, COG3, COG4, COG5, COG6, COG7, COG8, COIL, COL16A1, COL23A1, COL4A5, COL4A6, COL6A1, COLGALT1, COLGALT2, COMMD1, COMMD2, COMMD5, COMMD6, COMMD7, COMMD9,
COMT, COP1, COPA, COPB1, COPB2, COPE, COPG1, COPG2, COPS2, COPS3, COPS5, COPS6, COPS7A, COPS7B, COPS8, COPS9, COPZ1, COQ10A, COQ10B, COQ3, COQ4, COQ5, COQ6, COQ7, COQ8B,
COQ9, CORO1C, CORO2A, CORO7, COTL1, COX11, COX14, COX15, COX16, COX17, COX18, COX20, COX5A, COX5B, COX7B, COX7C, COX8A, COXFA4, CPAP, CPEB2, CPEB3, CPEB4, CPED1, CPLANE2, CPNE1,
CPNE2, CPNE7, CPOX, CPQ, CPSF1, CPSF3, CPSF4, CPSF6, CPSF7, CRACD, CRACR2B, CRADD, CRAMP1, CRAT, CREB1, CREB3, CREB3L2, CREB3L4, CREBBP, CREBL2, CREBZF, CREG1, CRELD1, CRELD2, CRIPAK,
CRKL, CRLF3, CRLS1, CRPPA, CRTAP, CRTC1, CRTC2, CRTC3, CRY1, CRYBG1, CRYBG3, CRYL1, CRYZ, CS, CSAD, CSE1L, CSGALNACT2, CSMD1, CSNK1A1, CSNK1D, CSNK1G2, CSNK1G3, CSNK2B, CSPP1, CSRNP1,
CSRNP2, CSRP1, CSTF1, CSTF2T, CSTF3, CT55, CTBP1, CTBP2, CTC1, CTCF, CTDNEP1, CTDP1, CTDSP1, CTDSPL, CTDSPL2, CTF1, CTH, CTHRC1, CTNS, CTPS1, CTR9, CTSA, CTSC, CTSF, CTSO,
CTSZ, CTTN, CTU1, CTU2, CUEDC1, CUEDC2, CUL1, CUL2, CUL3, CUL4A, CUL5, CUL7, CUL9, CUTA, CUTC, CUX1, CWC22, CWC25, CWF19L1, CXCL12, CXCL2, CXCL3, CXorf38, CXorf58, CYB561,
CYB561A3, CYB561D1, CYB561D2, CYB5D1, CYB5D2, CYB5R4, CYB5R5, CYBA, CYBRD1, CYC1, CYCS, CYLD, CYP20A1, CYP2R1, CYP39A1, CYP46A1, CYP4V2, CYREN, CYSRT1, CYTH3, CZIB, DAAM1, DACT3, DAD1, DAGLB,
DALRD3, DAND5, DAP, DAPK2, DARS1, DARS2, DAXX, DAZAP1, DBF4, DBP, DBR1, DBT, DCAF1, DCAF10, DCAF11, DCAF13, DCAF15, DCAF16, DCAF17, DCAF4, DCAF6, DCAF7, DCAKD, DCBLD2, DCLRE1A,
DCLRE1B, DCLRE1C, DCP1A, DCP1B, DCP2, DCPH1, DCPS, DCTD, DCTN2, DCTN4, DCTN5, DCTPP1, DCUN1D2, DCUN1D4, DCUN1D5, DDA1, DDB1, DDHD2, DDI2, DDIT3, DDIT4, DDOST, DDX17, DDX18, DDX19A,
DDX19B, DDX21, DDX23, DDX24, DDX25, DDX28, DDX31, DDX39B, DDX3X, DDX42, DDX46, DDX47, DDX49, DDX50, DDX51, DDX54, DDX55, DDX56, DDX59, DDX6, DDX60L, DEAF1, DECR1, DEDD, DEDD2,
DEF6, DEFB132, DEK, DELE1, DENND3, DENND4A, DENND6A, DENND6B, DENR, DEPDC1B, DEPDC4, DEPDC5, DEPDC7, DEPP1, DERL1, DERL2, DERL3, DERPC, DESI1, DESI2, DEXI, DFFA, DFFB, DGAT1, DGAT2,
DGCR6L, DGCR8, DGKA, DGKE, DGKQ, DGUOK, DHCR24, DHDDS, DHFR2, DHODH, DHPS, DHRS12, DHRS13, DHX15, DHX16, DHX29, DHX30, DHX33, DHX34, DHX35, DHX37, DHX38, DHX40, DHX57, DHX8,
DIABLO, DIAPH1, DIAPH3, DIDO1, DIMT1, DIP2A, DIP2B, DIPK2A, DIRAS1, DIS3, DIS3L, DISP2, DISP3, DKC1, DLD, DLG1, DLG4, DLGAP4, DLGAP5, DLL1, DLL3, DLX1, DLX2, DLX4, DMAC2L,
DMGDH, DMTF1, DMWD, DNA2, DNAAF10, DNAAF11, DNAAF2, DNAAF3, DNAAF5, DNAAF6, DNAAF8, DNAH14, DNAH17, DNAI4, DNAJA2, DNAJA3, DNAJB1, DNAJB11, DNAJB12, DNAJB4, DNAJB5, DNAJB9, DNAJC1, DNAJC10, DNAJC11,
DNAJC12, DNAJC13, DNAJC16, DNAJC17, DNAJC18, DNAJC2, DNAJC24, DNAJC25, DNAJC25-GNG10, DNAJC27, DNAJC28, DNAJC3, DNAJC30, DNAJC4, DNAJC7, DNAJC8, DNAL1, DNALI1, DNASE1, DNLZ, DNM1, DNM1L, DNM2, DNM3, DNMT3B,
DNPEP, DNPH1, DNTTIP1, DOCK4, DOCK7, DOCK8, DOK1, DOLK, DONSON, DPAGT1, DPF1, DPF2, DPH2, DPH3, DPH5, DPH6, DPH7, DPM1, DPM2, DPM3, DPP3, DPP7, DPP8, DPP9, DPY19L3,
DPY19L4, DQX1, DR1, DRAM1, DRAP1, DRC3, DRC4, DRC7, DRC8, DRC9, DRG1, DRG2, DROSHA, DSE, DSN1, DST, DSTYK, DTD2, DTL, DTNB, DTNBP1, DTWD1, DTWD2, DTYMK, DUS1L,
DUS3L, DUS4L, DUSP1, DUSP10, DUSP11, DUSP12, DUSP13B, DUSP14, DUSP19, DUSP22, DUSP23, DUT, DVL1, DVL2, DXO, DYDC2, DYM, DYNC1H1, DYNC1I2, DYNC1LI2, DYNC2I1, DYNC2I2, DYNC2LI1, DYNLL1, DYNLRB2,
DYNLT1, DYNLT2, DYNLT3, DYNLT4, DYRK1A, DYRK3, DYRK4, DZIP3, E2F3, E2F4, E2F5, E2F6, E2F7, EAF1, EAF2, EARS2, EBAG9, EBI3, EBNA1BP2, ECE1, ECHDC1, ECHDC3, ECPAS, ECSIT, EDC3,
EDC4, EDEM1, EDEM2, EDEM3, EDF1, EDRF1, EEA1, EEF1A1, EEF1AKMT2, EEF1AKMT3, EEF1AKMT4-ECE2, EEF1B2, EEF1E1, EEF1E1-BLOC1S5, EEF1G, EEF2, EEF2K, EEFSEC, EEIG1, EEIG2, EEPD1, EFCAB10, EFCAB11, EFCAB14, EFCAB7,
EFEMP2, EFHB, EFHC1, EFHD1, EFHD2, EFNA4, EFNB2, EFR3A, EFTUD2, EGLN2, EGLN3, EGR1, EHBP1L1, EHD1, EHD4, EHMT1, EHMT2, EI24, EID1, EID2B, EIF1AD, EIF1B, EIF2A, EIF2AK1, EIF2AK3,
EIF2AK4, EIF2B1, EIF2B3, EIF2B4, EIF2B5, EIF2D, EIF2S1, EIF2S2, EIF2S3, EIF3A, EIF3B, EIF3D, EIF3G, EIF3H, EIF3J, EIF3K, EIF3M, EIF4A1, EIF4A2, EIF4A3, EIF4B, EIF4E2, EIF4EBP1, EIF4EBP2, EIF4ENIF1,
EIF4G1, EIF4G2, EIF4G3, EIF4H, EIF5, EIF5A, EIF5A2, EIF5B, EIF6, EIPR1, ELAC1, ELAC2, ELAPOR1, ELAPOR2, ELAVL1, ELAVL3, ELF1, ELF2, ELF4, ELK4, ELL, ELL3, ELMOD2, ELMOD3, ELOA,
ELOA2, ELOB, ELOC, ELOF1, ELOVL1, ELOVL3, ELOVL5, ELP2, ELP3, ELP4, ELP6, EMC1, EMC10, EMC2, EMC4, EMC6, EMC7, EMC8, EMC9, EMD, EME1, EME2, EMG1, EMILIN1, EML2,
EML6, EMSY, ENAM, ENDOD1, ENDOG, ENDOV, ENGASE, ENKD1, ENKUR, ENO1, ENOPH1, ENOX2, ENPP3, ENSA, ENTPD4, ENTPD5, ENTPD6, ENTPD7, ENTR1, ENTREP3, ENY2, EOGT, EOLA1, EOLA2, EP400,
EP400P1, EPB41, EPB41L4B, EPB41L5, EPC1, EPHB3, EPHB4, EPHX1, EPHX2, EPM2AIP1, EPN1, EPOP, EPRS1, EPS8, EPS8L2, ERAL1, ERAP1, ERBIN, ERC1, ERCC1, ERCC3, ERCC4, ERCC5, ERCC6, ERCC6L2,
ERCC8, ERF, ERFL, ERGIC2, ERH, ERI3, ERICH6, ERLEC1, ERLIN2, ERMARD, ERMP1, ERO1B, ERP29, ERP44, ERRFI1, ERVFRD-1, ERVK3-1, ESCO1, ESD, ESPL1, ESRRA, ESS2, ESYT1, ESYT2, ETF1,
ETFA, ETFB, ETFDH, ETNK1, ETS2, ETV3, ETV5, ETV6, EVL, EWSR1, EXD1, EXD2, EXD3, EXO1, EXO5, EXOC2, EXOC3, EXOC3L1, EXOC3L4, EXOC4, EXOC5, EXOC6B, EXOC7, EXOC8, EXOSC1,
EXOSC10, EXOSC2, EXOSC3, EXOSC4, EXOSC5, EXOSC6, EXOSC9, EXT1, EXTL2, EZH1, EZH2, EZR, F11R, F2RL3, F8, FAABTP, FAAP100, FAAP20, FAAP24, FADD, FADS1, FADS2, FAF1, FAHD1, FAM110A,
FAM111A, FAM114A1, FAM114A2, FAM117A, FAM117B, FAM120B, FAM124B, FAM131A, FAM133B, FAM135A, FAM13A, FAM149B1, FAM161B, FAM162A, FAM168A, FAM168B, FAM171A2, FAM174A, FAM174B, FAM174C, FAM177A1, FAM185A, FAM187A, FAM193A, FAM193B,
FAM199X, FAM216A, FAM218A, FAM220A, FAM222A, FAM222B, FAM227A, FAM227B, FAM228B, FAM234A, FAM234B, FAM241B, FAM24B, FAM3A, FAM3C, FAM47E, FAM53C, FAM76A, FAM76B, FAM78A, FAM89B, FAM8A1, FAM90A1, FAM91A1, FAN1,
FANCA, FANCC, FANCG, FANCI, FANCM, FAR1, FAR2, FARS2, FARSA, FASN, FASTK, FASTKD1, FASTKD2, FASTKD3, FASTKD4, FASTKD5, FAU, FAXC, FBF1, FBH1, FBLN2, FBRS, FBXL12, FBXL13, FBXL14,
FBXL16, FBXL17, FBXL18, FBXL19, FBXL5, FBXL6, FBXL9P, FBXO15, FBXO21, FBXO22, FBXO25, FBXO28, FBXO30, FBXO31, FBXO34, FBXO36, FBXO38, FBXO4, FBXO42, FBXO45, FBXO46, FBXO48, FBXO5, FBXO7, FBXO8,
FBXW11, FBXW2, FBXW5, FBXW7, FBXW8, FCF1, FCHO2, FCHSD2, FCSK, FDPS, FDX1, FDXR, FECH, FEM1A, FEM1B, FEM1C, FEN1, FER, FGD1, FGD4, FGD6, FGF11, FGF13, FGF5, FGFR1OP2,
FGFR2, FH, FHAD1, FHIP1A, FHIP1B, FHIP2A, FHIP2B, FHIT, FHL2, FHOD1, FIBP, FICD, FIG4, FIP1L1, FIRRM, FIS1, FITM2, FKBP10, FKBP14, FKBP15, FKBP1B, FKBP3, FKBP5, FKBP7, FKBP8,
FKBP9, FKBPL, FLAD1, FLII, FLNC, FLOT1, FLOT2, FLVCR1, FMC1, FMNL2, FMO5, FMR1, FMR1NB, FN1, FN3K, FNBP1, FNBP4, FNDC3A, FNDC3B, FNDC8, FNIP1, FNTB, FOLR3, FOS, FOSB,
FOXA1, FOXA3, FOXD1, FOXH1, FOXK1, FOXK2, FOXL2NB, FOXN2, FOXO1, FOXO3, FOXO4, FOXP1, FOXP4, FOXRED1, FOXRED2, FPGS, FRA10AC1, FRAT2, FRMD8, FRS2, FRS3, FSAF1, FSD1, FSIP1, FSTL3,
FTL, FTO, FTSJ1, FUBP1, FUBP3, FUCA1, FUCA2, FUNDC1, FUNDC2, FUOM, FUS, FUT4, FUZ, FXR2, FXYD5, FYCO1, FYRD1, FYTTD1, FZD1, FZD3, FZD4, FZD5, FZD8, FZD9, FZR1,
G0S2, G2E3, G3BP1, G3BP2, G6PC3, G6PD, GAA, GAB1, GAB2, GABARAP, GABARAPL1, GABPA, GABPB1, GABPB2, GADD45GIP1, GAK, GAL3ST4, GALE, GALK2, GALM, GALNS, GALNT1, GALNT10, GALNT11, GALNT18,
GALNT4, GALNT5, GALNT6, GALNT7, GALR2, GALT, GAMT, GAN, GANAB, GANC, GAPDH, GAPVD1, GAR1, GAREM1, GAREM2, GARIN5A, GARS1, GART, GAS2, GAS2L1, GAS2L3, GATA5, GATAD1, GATAD2A, GATB,
GATC, GATM, GBA1, GBA2, GBE1, GBF1, GBX2, GCAT, GCFC2, GCHFR, GCLM, GCN1, GCSH, GDAP2, GDE1, GDF15, GDF9, GDI2, GDPD5, GDPGP1, GEMIN2, GEMIN5, GEMIN6, GEMIN7, GEMIN8,
GET4, GFER, GFI1B, GFM2, GFPT1, GFUS, GFY, GGA1, GGA2, GGCT, GGCX, GGH, GGNBP2, GGPS1, GGT7, GGTLC2, GID4, GID8, GIN1, GINS1, GIPC1, GIPC2, GJC2, GK5, GLA,
GLB1, GLB1L, GLCE, GLG1, GLI1, GLI4, GLIPR2, GLMN, GLO1, GLOD4, GLRX, GLRX3, GLRX5, GLT8D1, GLT8D2, GLUD1, GLYR1, GMCL1, GMDS, GMEB1, GMEB2, GMFB, GMNN, GMPPA, GMPPB,
GMPR2, GMPS, GNA12, GNA13, GNAI3, GNAO1, GNAS, GNAT2, GNB1, GNB1L, GNB4, GNG5, GNG7, GNL1, GNL2, GNL3, GNL3L, GNPAT, GNPDA1, GNPTG, GNS, GOLGA1, GOLGA2, GOLGA3, GOLGA4,
GOLGA5, GOLGA8A, GOLGA8B, GOLGB1, GOLIM4, GOLM2, GOLPH3, GOLPH3L, GOLT1B, GOPC, GORAB, GORASP2, GOSR1, GOSR2, GOT2, GP1BB, GP6, GPANK1, GPATCH11, GPATCH3, GPATCH4, GPATCH8, GPBP1, GPBP1L1, GPC2,
GPCPD1, GPHN, GPI, GPKOW, GPLD1, GPN1, GPN2, GPN3, GPR107, GPR108, GPR137, GPR137C, GPR148, GPR153, GPR176, GPR180, GPR3, GPR35, GPR37, GPRC5B, GPSM1, GPSM3, GPT2, GRAMD1C, GRB2,
GRK4, GRK5, GRM7, GRM8, GRN, GRPEL2, GRWD1, GSK3A, GSK3B, GSKIP, GSPT1, GSR, GSS, GSTA4, GSTCD, GSTM4, GSTP1, GSTZ1, GTF2A1, GTF2A2, GTF2B, GTF2E1, GTF2E2, GTF2H1, GTF2H3,
GTF2H4, GTF2I, GTF3A, GTF3C2, GTF3C3, GTF3C4, GTF3C5, GTF3C6, GTPBP2, GTPBP3, GTPBP4, GTPBP8, GTSE1, GTSF1, GUCD1, GUF1, GUK1, GUSB, GVQW3, GXYLT1, GYG1, GYS1, GZF1, H1-0, H1-10,
H1-2, H1-3, H1-4, H2AC11, H2AC12, H2AC20, H2AC21, H2AC25, H2AC6, H2AZ1, H2AZ2, H2BC15, H2BC17, H2BC21, H2BC4, H2BC5, H3-3A, H3C1, H3C15, H4C1, H6PD, HABP4, HACD2, HACD3, HACE1,
HACL1, HACL2, HADH, HAGH, HAPSTR1, HARBI1, HARS1, HARS2, HASPIN, HAT1, HAUS1, HAUS2, HAUS3, HAUS4, HAUS6, HAUS8, HAVCR2, HAX1, HBE1, HBG2, HBP1, HBQ1, HBZ, HCCS, HCFC1,
HCFC1R1, HCFC2, HCN3, HDAC1, HDAC10, HDAC4, HDAC5, HDAC6, HDAC8, HDDC2, HDDC3, HDGF, HDGFL2, HDIP1, HDLBP, HEATR5A, HEBP2, HECA, HECTD1, HECTD3, HECTD4, HELQ, HEMGN, HEMK1, HEMK2,
HERC1, HERPUD1, HERPUD2, HES1, HES4, HESX1, HEXD, HEXIM1, HEXIM2, HEY1, HEYL, HFM1, HGH1, HGSNAT, HHEX, HIBADH, HIBCH, HID1, HIGD1A, HIGD2A, HIGD2B, HIKESHI, HILPDA, HINFP, HINT2,
HINT3, HIP1, HIPK1, HIPK2, HIPK4, HIRA, HIRIP3, HIVEP1, HJURP, HJV, HLA-DMA, HLCS, HLF, HLTF, HM13, HMBOX1, HMBS, HMG20A, HMGA1, HMGB1, HMGB2, HMGB3, HMGCR, HMGCS1, HMGN1,
HMGN2, HMGN3, HMGN4, HMGXB3, HMGXB4, HMMR, HMOX2, HMX3, HNRNPA0, HNRNPA1, HNRNPA2B1, HNRNPA3, HNRNPAB, HNRNPD, HNRNPDL, HNRNPF, HNRNPH2, HNRNPH3, HNRNPK, HNRNPLL, HNRNPM, HNRNPR, HNRNPU, HNRNPUL1, HNRNPUL2,
HNRNPUL2-BSCL2, HOMER1, HOMER2, HOMEZ, HOOK3, HOXB2, HOXB3, HOXB4, HOXB6, HOXB9, HOXD12, HP1BP3, HPF1, HPN, HPS3, HPS4, HPS5, HPS6, HRAS, HS1BP3, HS2ST1, HSBP1, HSCB, HSD11B1L, HSD17B10,
HSD17B11, HSD17B12, HSD17B4, HSD17B6, HSDL2, HSF1, HSF2BP, HSF4, HSP90AB1, HSP90B1, HSPA13, HSPA1A, HSPA1B, HSPA1L, HSPA4, HSPA4L, HSPA5, HSPA8, HSPA9, HSPB1, HSPB6, HSPB9, HSPBAP1, HSPBP1, HSPD1,
HSPE1, HSPE1-MOB4, HSPH1, HTATIP2, HTATSF1, HTD2, HTR5A, HTR7, HTRA2, HUS1, HUWE1, HYAL3, HYCC2, HYKK, HYOU1, IARS1, IBA57, IBTK, ICA1, ICAM1, ICAM2, ICAM4, ICAM5, ICE1, ICE2,
ICMT, ID1, ID2, IDE, IDH2, IDH3A, IDH3G, IDI1, IDUA, IER2, IER3, IER3IP1, IER5, IFI27L1, IFI35, IFI6, IFIT3, IFITM3, IFNAR1, IFNAR2, IFNGR1, IFRD1, IFRD2, IFT122, IFT172,
IFT20, IFT27, IFT38, IFT46, IFT54, IFT56, IFT70A, IFT70B, IFT74, IFT80, IFTAP, IGBP1, IGF1R, IGF2BP1, IGF2BP2, IGF2BP3, IGF2R, IGFBP3, IGHMBP2, IGKV2D-40, IGLV3-19, IGLV6-57, IGSF9, IKBIP, IKBKG,
IKZF2, IKZF3, IKZF5, IL10RA, IL11, IL13RA1, IL18BP, IL1R1, IL20RB, IL23A, IL23R, IL2RB, IL4I1, IL5, IL5RA, IL6ST, ILDR2, ILF2, ILF3, ILK, ILRUN, IMMP1L, IMMP2L, IMMT, IMP4,
IMPA1, IMPA2, IMPACT, IMPDH1, IMPDH2, INAFM1, INAFM2, INCA1, INCENP, ING1, ING2, ING3, ING4, ING5, INKA2, INO80, INO80B, INO80B-WBP1, INO80C, INPP5A, INPP5B, INPP5F, INPPL1, INSIG1, INSIG2,
INSR, INTS1, INTS10, INTS13, INTS14, INTS15, INTS2, INTS4, INTS5, INTS7, INTS9, INVS, IPMK, IPO11, IPO13, IPO4, IPO5, IPO7, IPO8, IPPK, IQANK1, IQCB1, IQCE, IQCH, IQCN,
IQGAP2, IQGAP3, IRAK1, IRAK4, IREB2, IRF1, IRF2, IRF2BP1, IRF2BP2, IRF2BPL, IRF6, IRF7, IRGQ, IRS2, IRX5, ISCA1, ISCA2, ISCU, ISG15, ISG20L2, ISL2, ISOC1, ISY1, ISYNA1, ITCH,
ITFG2, ITGA2B, ITGA7, ITGAV, ITGB1, ITGB1BP1, ITGB4, ITIH1, ITIH5, ITK, ITPKC, ITPR1, ITPR3, ITPRIP, ITSN1, IVNS1ABP, IWS1, IZUMO1, IZUMO4, JADE3, JAGN1, JAK2, JAK3, JAKMIP1, JARID2,
JKAMP, JMJD1C, JMJD4, JMJD6, JMJD8, JMY, JOSD2, JPT2, JRK, JRKL, JSRP1, JTB, JUN, JUNB, JUND, JUP, KANSL1L, KANSL3, KARS1, KAT14, KAT2A, KAT5, KAT6A, KAT6B, KAT7,
KATNAL2, KATNBL1, KAZALD1, KBTBD3, KBTBD4, KBTBD6, KBTBD7, KBTBD8, KCMF1, KCNC3, KCNC4, KCNG3, KCNH1, KCNH2, KCNH4, KCNH8, KCNIP2, KCNJ4, KCNK1, KCNK5, KCNMB3, KCNN4, KCNQ4, KCNQ5, KCTD10,
KCTD11, KCTD12, KCTD15, KCTD16, KCTD18, KCTD20, KCTD21, KCTD5, KCTD7, KCTD9, KDELR1, KDELR2, KDELR3, KDF1, KDM1A, KDM1B, KDM2A, KDM3A, KDM3B, KDM4B, KDM4C, KDM5B, KDM5C, KDM6A, KDM6B,
KDM7A, KDM8, KDSR, KEAP1, KHDC1, KHDC4, KHDRBS1, KHDRBS3, KHK, KHNYN, KHSRP, KIAA0232, KIAA0319, KIAA0319L, KIAA0586, KIAA0753, KIAA0825, KIAA1143, KIAA1191, KIAA1328, KIAA1586, KIAA1671, KIAA1958, KICS2, KIF11,
KIF13B, KIF14, KIF15, KIF16B, KIF18A, KIF18B, KIF1B, KIF1C, KIF20A, KIF20B, KIF22, KIF23, KIF2A, KIF2C, KIF3A, KIF9, KIFBP, KIFC1, KIFC2, KIN, KLF10, KLF11, KLF13, KLF16, KLF3,
KLF4, KLHDC1, KLHDC10, KLHDC2, KLHDC3, KLHDC8B, KLHL11, KLHL12, KLHL17, KLHL18, KLHL20, KLHL22, KLHL24, KLHL27, KLHL28, KLHL32, KLHL36, KLHL42, KLK15, KLK2, KLLN, KLRG1, KMT2A, KMT2B, KMT2C,
KMT2D, KMT2E, KMT5A, KMT5B, KMT5C, KNL1, KNOP1, KNTC1, KPNA1, KPNA3, KPNA4, KPNA5, KPNB1, KPTN, KRAS, KRCC1, KREMEN1, KRI1, KRIT1, KRR1, KRT10, KRT10-AS1, KRT19, KRT3, KRT8,
KSR1, KTI12, KXD1, KYAT3, L3HYPDH, L3MBTL2, L3MBTL3, LACTB2, LAGE3, LAMB1, LAMP1, LAMTOR1, LAMTOR2, LAMTOR5, LANCL2, LAPTM4A, LARP1, LARP1B, LARP7, LARS1, LARS2, LAS1L, LASP1, LATS1, LBHD1,
LBR, LBX2, LCA5L, LCLAT1, LCMT1, LCMT2, LCORL, LDAF1, LDAH, LDB1, LDHA, LDLR, LEMD2, LEMD3, LENEP, LENG1, LENG8, LEO1, LETM1, LETMD1, LGALS1, LHPP, LHX4, LHX6, LIAT1,
LIG1, LIG3, LIG4, LIMA1, LIMD1, LIMS1, LIN28A, LIN37, LIN52, LIN54, LIN7B, LIN7C, LIN9, LINC02694, LINS1, LIPT1, LIPT2, LLGL1, LLPH, LMAN1, LMAN2, LMAN2L, LMBR1, LMBRD2, LMCD1,
LMF2, LMLN, LMNA, LMNB1, LMNB2, LMNTD2, LMO4, LMTK2, LNP1, LNPEP, LNPK, LNX2, LOC402624, LONP1, LONP2, LPCAT1, LPIN2, LPIN3, LPXN, LRAT, LRATD2, LRBA, LRCH3, LRCH4, LRGUK,
LRIF1, LRIG2, LRP1, LRP11, LRP12, LRP2BP, LRP3, LRP5, LRP5L, LRP6, LRPPRC, LRR1, LRRC14, LRRC20, LRRC23, LRRC24, LRRC25, LRRC27, LRRC28, LRRC37A3, LRRC40, LRRC41, LRRC42, LRRC46, LRRC47,
LRRC56, LRRC57, LRRC58, LRRC59, LRRC63, LRRC7, LRRC71, LRRC75B, LRRC8A, LRRC8B, LRRC8D, LRRCC1, LRSAM1, LRTOMT, LRWD1, LSG1, LSM1, LSM10, LSM14A, LSM14B, LSM3, LSM4, LSM5, LSM6, LSM7,
LSM8, LSR, LTAP1, LTBP1, LTBP3, LTK, LTN1, LTO1, LTV1, LUC7L, LUC7L2, LUC7L3, LURAP1, LUZP1, LYAR, LYL1, LYN, LYPD5, LYPLA2, LYRM4, LYRM7, LYSMD1, LYSMD3, LZIC, LZTFL1,
LZTR1, LZTS3, M6PR, MACC1, MACO1, MACROD1, MACROH2A1, MAD1L1, MAD2L1, MAD2L1BP, MADCAM1, MADD, MAEA, MAEL, MAF1, MAFA, MAFG, MAG, MAGEB2, MAGEF1, MAGEH1, MAGIX, MAGOH, MAGOHB, MAIP1,
MAJIN, MAK16, MAMDC4, MAML3, MAMSTR, MAN1A2, MAN1B1, MAN2A1, MAN2A2, MAN2C1, MANBAL, MANEAL, MAOA, MAP1B, MAP1LC3B, MAP2K1, MAP2K2, MAP2K5, MAP2K6, MAP2K7, MAP3K10, MAP3K11, MAP3K12, MAP3K14, MAP3K3,
MAP3K4, MAP3K5, MAP3K6, MAP3K7, MAP4, MAP4K1, MAP4K3, MAP4K4, MAP7, MAPDA, MAPK1, MAPK11, MAPK13, MAPK14, MAPK1IP1L, MAPK6, MAPK7, MAPK8, MAPK8IP3, MAPK9, MAPKAP1, MAPKAPK5, MAPT, MARCHF3, MARCHF5,
MARCHF6, MARCHF7, MARCHF8, MARCKS, MARF1, MARK3, MARK4, MARS1, MARVELD1, MASP2, MAST1, MAST3, MASTL, MAT2A, MAT2B, MATCAP1, MATCAP2, MATR3, MAU2, MAX, MAZ, MBD1, MBD2, MBD4, MBD5,
MBD6, MBIP, MBLAC1, MBLAC2, MBOAT1, MBOAT2, MBOAT7, MBTD1, MBTPS1, MCAM, MCAT, MCCC2, MCEE, MCF2L2, MCFD2, MCIDAS, MCM2, MCM3, MCM3AP, MCM4, MCM5, MCM6, MCM7, MCM8, MCM9,
MCMBP, MCOLN1, MCRIP1, MCRIP2, MCRS1, MCTS1, MCU, MDC1, MDH1, MDH1B, MDH2, MDM2, MDM4, MDN1, MDP1, ME1, MEA1, MEAF6, MECR, MED1, MED10, MED11, MED13, MED13L, MED14,
MED15, MED16, MED17, MED18, MED19, MED20, MED21, MED22, MED23, MED24, MED25, MED27, MED29, MED30, MED31, MED4, MED8, MEF2A, MEF2B, MEF2D, MEGF8, MEGF9, MEIOB, MEIOSIN, MEIS2,
MELTF, MEMO1, MEPCE, MEST, METAP1D, METTL1, METTL13, METTL14, METTL16, METTL17, METTL18, METTL21A, METTL22, METTL23, METTL25, METTL25B, METTL26, METTL2B, METTL3, METTL4, METTL5, METTL8, MEX3A, MEX3B, MEX3C,
MEX3D, MFAP1, MFAP3, MFF, MFN1, MFN2, MFSD1, MFSD6, MFSD8, MGAT1, MGAT2, MGAT4A, MGAT5, MGME1, MGRN1, MGST2, MGST3, MIA3, MIB1, MIB2, MICAL2, MICAL3, MICALL2, MICOS10, MICOS10-NBL1,
MICOS13, MICU2, MID1IP1, MIDN, MIEF2, MIER2, MIF, MIF4GD, MIMS1, MINDY1, MINDY2, MINDY3, MINDY4, MINK1, MINPP1, MIOS, MIPEP, MIPOL1, MIS18A, MIS18BP1, MISFA, MISO1, MITD1, MITF, MIX23,
MKLN1, MKNK1, MKNK2, MKRN1, MKRN2, MKRN3, MLEC, MLF1, MLH1, MLH3, MLKL, MLLT1, MLLT6, MLST8, MLX, MLXIP, MMACHC, MMADHC, MMP11, MMP15, MMS22L, MMUT, MNAT1, MNS1, MNT,
MNX1, MOB1A, MOB3C, MOCOS, MOCS1, MOCS2, MOCS3, MOGS, MON1A, MON1B, MON2, MORC2, MORC3, MORF4L1, MORF4L2, MORN1, MORN2, MORN4, MOSPD1, MOSPD3, MPC1, MPDU1, MPDZ, MPHOSPH10, MPHOSPH6,
MPI, MPLKIP, MPST, MPV17L2, MRAP2, MRE11, MRI1, MRM1, MRM2, MRM3, MRNIP, MROH1, MROH6, MROH8, MRPL1, MRPL10, MRPL12, MRPL13, MRPL15, MRPL16, MRPL17, MRPL18, MRPL19, MRPL2, MRPL20,
MRPL21, MRPL22, MRPL24, MRPL27, MRPL3, MRPL30, MRPL32, MRPL33, MRPL36, MRPL38, MRPL39, MRPL4, MRPL40, MRPL42, MRPL43, MRPL44, MRPL47, MRPL48, MRPL49, MRPL50, MRPL51, MRPL52, MRPL54, MRPL55, MRPL57,
MRPL58, MRPL9, MRPS10, MRPS12, MRPS14, MRPS15, MRPS16, MRPS18A, MRPS18B, MRPS18C, MRPS21, MRPS23, MRPS25, MRPS26, MRPS27, MRPS28, MRPS30, MRPS31, MRPS33, MRPS34, MRPS35, MRPS6, MRPS7, MRPS9, MRRF,
MRS2, MRTFB, MRTO4, MS4A13, MSANTD1, MSANTD2, MSANTD3, MSANTD4, MSH2, MSH5, MSL3, MSMO1, MSMP, MSRA, MSX1, MTA1, MTA3, MTBP, MTCH1, MTCH2, MTCL2, MTDH, MTERF3, MTERF4, MTF1,
MTF2, MTFP1, MTFR1, MTFR2, MTG1, MTG2, MTHFD1, MTHFD1L, MTHFD2, MTHFS, MTIF2, MTIF3, MTM1, MTMR10, MTMR14, MTMR3, MTMR4, MTMR8, MTMR9, MTNAP1, MTO1, MTPN, MTR, MTRES1, MTREX
